Organism: Canis lupus familiaris
Source: Gene Ontology annotations
Aspect: molecular function
Evidence codes: IBA biological aspect of ancestor; IEA electronic annotation

Genes annotated directly (2):
- CLIC6 (chloride intracellular channel 6): enables, IBA; IEA
- PALM (paralemmin): enables, IEA

GO term: D3 dopamine receptor binding
Binding to a D3 dopamine receptor.
Identifier: GO:0031750
Parent terms: is a dopamine receptor binding
